Kinome_476
Homo sapiens, DSigDB

Evidence: kinase inhibitor profiling, Roche panel

Targets (6):
- CSF1R (colony stimulating factor 1 receptor): Ki 2.51189 nM
- FLT1 (fms related receptor tyrosine kinase 1): Ki 0.316228 nM
- FLT3 (fms related receptor tyrosine kinase 3): Ki 1.58489 nM
- FLT4 (fms related receptor tyrosine kinase 4): Ki 1.58489 nM
- KDR (kinase insert domain receptor): Ki 0.630957 nM
- KIT (KIT proto-oncogene, receptor tyrosine kinase): Ki 0.794328 nM
